Term: adenosine deaminase deficiency
Species: Homo sapiens
Database: DISEASES (Jensen lab), knowledge channel; confidence from 1 to 5
Description: A severe combined immunodeficiency that is caused by a defective enzyme, adenosine deaminase (ADA), necessary for the breakdown of purines. Lack of ADA causes accumulation of dATP.
Identifier: DOID:5810
Synonyms: ADA; ADA deficiency; ADA-SCID; adenosine deaminase deficient severe combined immunodeficiency; adenosine deaminase-deficient severe combined immunodeficiency disease; agammaglobulinemia, Swiss type
Parent terms: is a agammaglobulinemia; is a severe combined immunodeficiency; is a purine-pyrimidine metabolic disorder

Genes annotated directly (1):
- ADA (adenosine deaminase): confidence 5, MedlinePlus
